Organism: Rattus norvegicus
Source: Gene Ontology annotations
Aspect: cellular component
Evidence codes: IPI physical interaction

Genes annotated directly (1):
- Col23a1: part of, IPI PMID:12644459

GO term: collagen type XXIII trimer
A collagen homotrimer of alpha1(XXIII) chains; type XXIII collagen triple helices span the plasma membrane.
Identifier: GO:1990322
Parent terms: is a transmembrane collagen trimer
